# positive regulation of T cell tolerance induction (GO:0002666)

Organism: Mus musculus
Source: miEAA, GO Annotations indirect mature

microRNAs (7):
mmu-miR-340-5p, mmu-miR-196a-5p, mmu-miR-196b-5p, mmu-miR-425-5p, mmu-miR-9-5p, mmu-miR-210-3p, mmu-miR-324-3p
